GO0001525 angiogenesis
Rattus norvegicus, miEAA, miRWalk GO mature

microRNAs (15):
rno-miR-132-3p, rno-miR-24-3p, rno-miR-30c-5p, rno-miR-31a-5p, rno-miR-214-3p, rno-let-7d-5p, rno-miR-133b-3p, rno-let-7a-5p, rno-miR-145-5p, rno-miR-29b-3p, rno-miR-133a-3p, rno-miR-21-5p, rno-miR-494-3p, rno-let-7e-5p, rno-let-7e
